FOXC2 (forkhead box C2)
Homo sapiens, ChEA3 tissue library, liver

Content: genes co-expressed with the factor in samples of this tissue

Co-expressed genes (300):
STC1, CDH13, KCNK2, RASD2, TWIST2, FOXL1, SCGB1D2, IL11, NAV1, RP11-404P21.8, MMP2, TPM4, SLC26A9, HRH1, ZEB1, INHBA, ITPRIP, SNAI1, CLMP, LGALS1, SOX14, P4HA3, CD44, BDKRB1, GPR176,
FOXD1, STC2, PDLIM4, TPM2, GFPT2, VIM, XYLT1, PCDHGA12, APCDD1L, FAM167A, LPAR1, IGFBP6, SFRP1, CLIP3, SYT11, NRIP3, FAP, ADPRHL1, POPDC1, FOXF1, COL6A3, ITGB1, LUZP1, FGF2, HIC1,
VEGFC, PPP1R18, KIRREL1, CBARP, SYDE1, CALU, CHN1, SERPINE1, GLDN, RHOQ, RAI14, HSPB2, CAMK1G, DIRAS1, NCS1, WNT5B, ANGPTL4, CEMIP, NBL1, FGF7, BDNF, TSHZ3, DLG4, ADAM12, LHX6,
ADAMTSL1, SPRED3, MEDAG, HSPG2, FN1, DDR2, ULBP2, TNFRSF10D, KCTD11, HOXA5, PRDM8, PTPN1, TNFAIP6, LRRC49, TBX2, PCDHGA11, EFEMP2, IGFBP5, CSF3, AK5, RGMB, POPDC3, COL6A2, DNAJC18, COL6A1,
RASSF8, ABL1, GLI2, MTHFD1L, TGFBI, SGCB, INA, DDIT4, RP11-314N13.10, KCTD9, CLIC4, SRPX2, LOXL2, FMN2, MMP14, ITGA11, CNTNAP1, ITGA2, MEX3B, ADAMTS4, MXRA7, PARVA, ITGA5, NT5E, ARHGEF19,
CFAP96, NR4A3, PAPPA, TMEM158, MEF2D, RHCG, SH3PXD2B, LARP6, RAB11FIP5, RIPK2, NLGN2, EDIL3, CTB-14A14.2, LIMS4, IER3, IL6, CSPG4, PRRX1, LAYN, ANO4, JCAD, AKT3, HBEGF, ACTN1, WDR47,
LTBP1, MARCHF4, HILPDA, SPOCK1, RCN3, CORO2B, BBS2, NACAD, IKBIP, PIANP, SLC9A5, SEMA7A, ENO2, CAVIN1, GPR173, SMAD3, SCARA3, SCARF2, SIX1, GLIS1, GLT8D2, HMGN2P3, HTRA3, CSNK1E, MRC2,
PLAUR, TGFB1I1, PI15, DACT1, P3H3, CPT1C, MAP4, CRYM, RGS20, HAS2, GJA3, LRRC8C, NYAP1, TMEM35A, MICAL2, TMTC1, HAS1, GREM1, CAVIN4, SGIP1, TNC, CA12, TAGLN3, SPOCD1, PALLD,
RPSAP52, ADM, AFAP1, ABCC1, AXL, S1PR3, ADAMTS7, IFNE, CEND1, LEP, SMTN, GJC1, DZIP1, SBSN, TIMP2, RNF19B, RPL41P2, CEP170, PEA15, LCE2A, MBOAT4, IL1A, TMEM87A, HOXB2, UBTD1,
RAB23, HSPB6, TRHDE, CTTNBP2NL, DENND5A, NUDT11, SPRY4, PXDN, C5AR2, SAMD8, BTN2A1, ICAM5, MMP3, KLF17, SMAD7, HMGN2P6, LTBP2, TAGLN, FHOD1, POLR3D, NIBAN2, KIAA0408, FMNL3, LRP11, LOXL1,
GPR161, A4GALT, ACAN, EMP1, TFPI2, SNCB, ALDH1L2, HMGA1P1, INSL5, DLX2, ARMC9, EYA4, ZNF560, MAP1A, VASN, PKM, PLEKHG5, SMG6, RASA3, ULBP3, RP11-382A20.3, AC008522.1, HMGN2P31, FRMD6, BHLHE41,
MOS, SYNC, SH3RF3, KCNG1, AMPD3, PCDHGB7, ARSJ, SLC35E4, ABI3BP, HOXB5, FKBP10, TRIO, NIPAL4, CHRM2, MEIS3, ZNF697, PPP1R14C, TPBG, DNAJB5, CACNB3, ARMCX2, DKK3, KLHL26, DENND3, CUL4B
